Gene list: bile
Species: Homo sapiens
Database: Harmonizome dataset GeneRIF Biological Term Annotations
Description: A fluid secreted by the liver and poured into the small intestine via the bile ducts. Important constituents are conjugated bile salts, cholesterol, phospholipid, bilirubin diglucuronide, and electrolytes. Bile is alkaline due to its bicarbonate content, is golden brown to greenish yellow in color, and has a bitter taste. Bile secreted by the liver is concentrated in the gallbladder. (BRENDA Tissue and Enzyme Source Ontology, BTO_0000121)
Set type: biological term
Association: gene-biological term associations from literature-supported statements describing functions of genes
Measurement: association by literature curation

Genes (248):
SCARB1, ABCG2, HPGD, KLB, SBNO1, NFE2L2, TRIB3, NR1H4, PRKCZ, SLC51A, CREB1, CFTR, GPS2, RNU2-1, NR5A2, ABCB4, NR1I2, S1PR2, CNR1, SOD2, ENTPD2, LPA, HNF4A, HHEX, UGT8,
SLC2A1, TFF3, GUCY2C, CCL2, TP53, EBAG9, HSD11B1, NOX5, STAT3, ABCA1, GUCA2A, FGFR4, TNFRSF10B, FGF19, HES1, HOXB7, RPS6KA5, TFF2, PROX1, CEL, UGT2A3, IL2RA, CYP7A1, CD24, KRAS,
PPARA, JUN, MX1, NUP210, NOTCH2, TJP2, LEP, HAX1, RPSA, SNAI1, AKR1C2, LCN2, UGT1A3, CX3CL1, NR0B2, AGT, CYP8B1, CCR6, UGT2B4, CLU, OFD1, CCR2, GALNT3, BAAT, MIR9-3,
SLC10A1, SFTPA1, SLC10A2, RGN, APOB, FOXA2, EGFR, MYC, MUC1, TXN, MIR9-2, NHERF1, SLC2A2, SCTR, PNPLA3, CLDN1, DMBT1, NR1H3, IL10, PLA2G1B, RORA, MMP7, GNAS, ITGAV, ABCC2,
IGF2BP3, CRYAA, MAPK3, HMGA1, TP63, MSLN, TYMP, GOLM1, CTTN, CFLAR, SLC9A6, FGF21, PKM, ABCB11, PON1, AKR1D1, SDC1, PTGS2, SOX9, FAS, REG1A, MIR9-1, PLTP, GSTP1, FGF7,
SLC51B, POSTN, ARV1, HMOX1, KCNN2, AICDA, APOE, S100A8, C3, TGFB1, GPBAR1, F2RL1, CAV2, ABCG5, PLCG2, PCSK9, LDLR, ANGPTL4, ORM1, CES1, CCL20, MUC4, TP73, ABCC4, GBA2,
PPARG, SMAD4, CXCL8, MTOR, PNLIPRP2, ABCB1, PPARGC1A, CDH1, TLR4, CD38, SLCO1B1, ABCG8, HSD3B7, CAV1, AZU1, NPC1L1, BMI1, HGF, XDH, CAMP, AQP8, MAX, SLC47A1, ESR1, ESR2,
FASN, SPP1, SLCO1B3, ABCC11, ENPP3, MUC6, SCT, DCTN4, ABCC3, MAPK1, PODXL, ATP7B, TNF, PPRC1, CCND1, ICAM1, CYP51A1, IL1RN, PIK3CG, CXCL10, SLC27A5, HDC, CD209, IL6, MME,
NFKB1, CXCR3, CKB, PRKCA, PNLIP, MNT, LIPA, MYO5B, ASPH, ANPEP, NPC2, BRAF, HMGA2, MUC2, TNFSF10, CDKN2A, CDKN1A, GGT1, BECN1, SULT2A1, MTTP, EHMT2, VDR, PRTN3, FASLG,
FABP6, CADM1, FSCN1, MMP9, MIR200C, TGFA, CDX2, SREBF1, ITGB6, HAMP, EZH2, SFTPD, MMP2, SP1, CX3CR1, ITGAL, ATP8B1, S100P, PRKAR2A, ROCK1, RAC1, CD40, VTCN1
